# regulation of mRNA processing

Organism: Mus musculus
Source: Gene Ontology annotations
Aspect: biological process
Evidence codes: IBA biological aspect of ancestor; IDA direct assay; IEA electronic annotation; IMP mutant phenotype; ISO sequence orthology; ISS sequence or structural similarity

Any process that modulates the frequency, rate or extent of mRNA processing, those processes involved in the conversion of a primary mRNA transcript into a mature mRNA prior to its translation into polypeptide.

Genes annotated directly (14):
- Hdac7 (histone deacetylase 7): involved in, IEA; ISO
- Alkbh5 (alkB homolog 5, RNA demethylase): acts upstream of or within, ISS; ISO
- Srpk3 (serine/arginine-rich protein specific kinase 3): involved in, IBA
- Ncbp1 (nuclear cap binding protein subunit 1): involved in, IBA
- Rbm8a (RNA binding motif protein 8a): involved in, ISS; ISO
- Kat8 (K(lysine) acetyltransferase 8): involved in, IEA; ISO
- Magohb (mago homolog B, exon junction complex core component): involved in, ISS
- Srpk1 (serine/arginine-rich protein specific kinase 1): involved in, IDA PMID:9446799; IBA; IEA; ISO
- Iws1 (IWS1, SUPT6 interacting protein): involved in, ISS; IEA; ISO
- Magoh (mago homolog, exon junction complex core component): involved in, IEA; ISO
- Adam3 (ADAM metallopeptidase domain 3): acts upstream of or within, IMP PMID:19129510
- Ptcd2 (pentatricopeptide repeat domain 2): acts upstream of or within, IMP PMID:18729827 | involved in, IEA; IBA
- Dhx9 (DExH-box helicase 9): involved in, ISS; IBA; ISO
- Srpk2 (serine/arginine-rich protein specific kinase 2): involved in, IBA

Genes annotated directly: involved in, ISO (5):
Acin1 Sap18 Safb Rnps1 Nova1

Complexes and other annotated entities (1):
- Exon junction subcomplex Magohb-Y14: involved in, ISS

Further genes annotated to more specific terms (134):
Adarb1, Ahcyl1, Akr1c6, Arb2a, Arglu1, Banp, C1qbp, Ccnb1, Ccnl1, Ccnl2, Cdc73, Cdk11b, Cdk9, Celf1, Celf2, Celf3, Celf4, Celf5, Celf6, Clns1a, Clp1, Cpeb1, Cstf1, Cstf2, Cstf3,
Dazap1, Ddx17, Ddx43, Ddx5, Dhx36, Dyrk1a, Eif1, Eif4a3, Exosc10, Fip1l1, Fmr1, Gm7324, H1f2, H1f3, Hmx2, Hnrnpa1, Hnrnpa2b1, Hnrnpk, Hnrnpl, Hnrnpu, Hspa8, Jmjd6, Khdrbs1, Khdrbs2, Khdrbs3,
Larp7, Lmntd2, Mbnl1, Mbnl2, Mettl16, Myod1, Ncbp2, Nova2, Npm1, Nsrp1, Nup98, Obi1, Pabpc2, Pabpn1, Pcbp4, Pcf11, Prdx6, Prdx6b, Prmt5, Prpf19, Ptbp1, Ptbp3, Puf60, Qki, Rbfox1,
Rbfox2, Rbfox3, Rbm10, Rbm11, Rbm14, Rbm15, Rbm15b, Rbm20, Rbm24, Rbm25, Rbm39, Rbm4, Rbm42, Rbm47, Rbm4b, Rbm5, Rbm7, Rbmx, Rbmxl1, Rbpms, Rbpms2, Rest, Rps6kb1, Sap30bp, Sfswap,
Slc39a5, Slirp, Smu1, Snrnp70, Snw1, Son, Srrm1, Srrm4, Srsf1, Srsf10, Srsf12, Srsf2, Srsf3, Srsf4, Srsf5, Srsf6, Srsf7, Srsf9, Thrap3, Thumpd2, Tia1, Tial1, Tra2a, Tra2b, U2af2,
Upf1, Upf3a, Upf3b, Wdr77, Wtap, Ythdc1, Zbtb7a, Zfp36l1, Zfp64

Identifier: GO:0050684
Parent terms: is a regulation of mRNA metabolic process
Regulates: regulates mRNA processing
Child terms with annotated genes: regulation of mRNA 3'-end processing (17); regulation of mRNA splicing, via spliceosome (124); positive regulation of mRNA processing (36); negative regulation of mRNA processing (26)
